# fucokinase activity

Organism: Dictyostelium discoideum
Source: Gene Ontology annotations
Aspect: molecular function
Evidence codes: IBA biological aspect of ancestor

Catalysis of the reaction: L-fucose + ATP = beta-L-fucose 1-phosphate + ADP + 2 H+.

Genes annotated directly (1):
- DDB_G0269678 (hypothetical protein): enables, IBA

Identifier: GO:0050201
Parent terms: is a kinase activity; is a phosphotransferase activity, alcohol group as acceptor
